Organism: Mus musculus
Source: Enrichr library TRRUST Transcription Factors 2019
Set type: curated targets of a transcription factor
Resource: https://www.grnpedia.org/trrust/

Genes (200):
Adipoq, Adora1, Adora2a, Adora2b, Ager, Agt, Akt1, Aldh3a1, Alox5, Amh, Ankrd2, Apoe, Aqp5, Atp12a, Banp, Bcl2, Bcl2a1d, Bcl2l1, Bin1, Birc2, Birc3, Birc5, Bmp2, Bmpr2, Btk,
Ccl12, Ccl2, Ccl20, Ccl22, Ccl5, Ccl9, Ccnd1, Ccnd3, Cd38, Cd40, Cd7, Cd80, Cd86, Cdh1, Cdk4, Cdkn1a, Cebpa, Cebpb, Cfb, Cflar, Col1a1, Cpap, Csf1, Csf2, Ctnnb1,
Cxadr, Cxcl1, Cxcl10, Cxcl13, Cxcl15, Cxcl2, Cyp11a1, Dcst1, Dcst2, Dcstamp, Defb2, Dmp1, Drd2, Dusp1, Ebi3, Ebna1bp2, Edn1, Egfr, Egr2, Elf3, Epas1, Fasl, Fas, Fbp1, Fn1,
Fos, Foxp3, Fth1, Gadd45b, Gclm, Glrx, Ngb, Hamp, Hes1, Hmgcr, Hmox1, Hsd11b2, Ifnb1, Ifng, Igf2bp2, Igk, Ikbkb, Il1, Il10, Il12a, Il12b, Il15, Il1a, Il1b, Il2,
Il23a, Il2ra, Il4, Il6, Irf4, Itgam, Junb, Kcnd2, Kcnip2, Kdm2a, Kdr, Klf5, Lcn2, Lef1, Lif, Ltc4s, Mapk14, Mmp14, Mmp2, Mmp3, Mmp9, Msx1, mt-Co2, Myb, Myoz2,
Nrf1, Nfkb1, Nfkbia, Nfkbiz, Myc, Nos2, Nos3, Nqo1, Tec, Ntn1, Nudt1, Pck1, Pdk4, Per1, Per2, Phex, Pirb, Pla2g4a, Plaur, Plin2, Pmaip1, Ppara, Ppargc1a, Ppm1d, Ppp1r13l,
Ppp1r14a, Mbp, Prodh, Psme2, Pten, Ptges, Ptgs1, Ptgs2, Ptpn4, Rel, Relb, Ripk2, Sele, Selp, Shh, Slc1a2, Slc2a1, Slc2a4, Sod2, Sox9, Src, Stat1, Stk39, Tapbp, Tert,
Tgfb1, Thrb, Timp3, Tlr2, Tlr4, Tnf, Tnfaip3, Tnfrsf25, Tnfrsf4, Tnfsf13b, Tnfsf15, Trem1, Trgc1, Trim63, Trp53, Twist1, Ube2h, Upp1, Vcam1, Vegfa, Vegfc, Wap, Wt1, Xiap, Yy1

Gene list: NFKB1 mouse
